Organism: Schizosaccharomyces pombe
Source: PomBase single-locus phenotype annotations

Genes whose perturbation gives this phenotype (2):
- cfr1 (CHS5-like protein Cfr1): cfr1delta (deletion, microscopy) PMID:24514900
- prm1 (conjugation protein Prm1): prm1delta (deletion, microscopy) PMID:24514900

Phenotype: normal protein localization to cell-cell contact point during mating
A cell phenotype in which the localization of a protein to the region of contact between two cells undergoing conjugation is normal (i.e. indistinguishable from wild type).
Identifier: FYPO:0004181
Synonyms: normal protein localisation to cell-cell contact point during mating; normal protein localization to cell-cell contact point during conjugation
Parent terms: is a normal protein localization
